GOCC_U4_SNRNP
Homo sapiens, MSigDB 2026.2.Hs, GO cellular component

U4 snRNP

Exact source: GO:0005687

Members (14):
SNRPB, SNRPN, SNRPD3, SNU13, SNRPD1, PRPF3, PRPF4, SNRPG, PRPF31, SNRPF, SNRPE, SNRPGP15, DDX39B, SNRPD2
